congenital nonspherocytic hemolytic anemia 9
Rattus norvegicus, Rat Genome Database disease ontology annotations

A congenital nonspherocytic hemolytic anemia that has material basis in hemizygous or heterozygous mutation in the GATA1 gene on chromosome Xp11.

Identifier: DOID:0051008
Synonyms: CNSHA9; HAEADA; Hemolytic Anemia due to Elevated Adenosine Deaminase; Hemolytic Anemia due to Elevated Erythrocyte ADA
Parent terms: is a X-linked recessive disease; is a congenital nonspherocytic hemolytic anemia
Evidence codes: ISO sequence orthology

Genes annotated directly (1):
- Gata1 (GATA binding protein 1): ISO from OMIM; ISO from ClinVar PMID:28492532
